Organism: Mus musculus
Source: miEAA, GO Annotations indirect mature

microRNAs (34):
mmu-miR-101a-3p mmu-miR-1187 mmu-miR-181a-5p mmu-miR-181b-5p mmu-miR-181c-5p mmu-miR-181d-5p mmu-miR-185-5p mmu-miR-1941-5p mmu-miR-26b-5p mmu-miR-3069-3p mmu-miR-3095-3p mmu-miR-3102-3p mmu-miR-324-3p mmu-miR-329-3p mmu-miR-3473a mmu-miR-362-3p mmu-miR-377-3p mmu-miR-378a-3p mmu-miR-448-3p mmu-miR-466a-5p mmu-miR-466e-5p mmu-miR-466f-3p mmu-miR-466h-5p mmu-miR-466j mmu-miR-466m-5p
mmu-miR-466n-5p mmu-miR-466p-5p mmu-miR-466q mmu-miR-467f mmu-miR-669f-3p mmu-miR-669i mmu-miR-669j mmu-miR-669m-5p mmu-miR-882

microRNA set: regulation of neuroinflammatory response (GO:0150077)
